Disease: anuria
Species: Homo sapiens
Database: Alliance of Genome Resources disease annotations
Description: Absence of urine formation. It is usually associated with complete bilateral ureteral (URETER) obstruction, complete lower urinary tract obstruction, or unilateral ureteral obstruction when a solitary kidney is present.
Identifier: DOID:2983
Synonyms: anurias; suppression of urinary secretion
Parent terms: is a kidney disease; is a Urination Disorders
Evidence codes: IEP expression pattern

Associated genes (1):
- IL1RN (interleukin 1 receptor antagonist): marker, IEP PMID:10603133
